Compound: 5-Benzyloxytryptamine
Species: Homo sapiens
Database: DSigDB
Evidence: ChEMBL activity

Targets (3):
- EHMT2 (euchromatic histone lysine methyltransferase 2): Potency 50118.7 nM
- MAPT (microtubule associated protein tau): Potency 12589.3 nM
- TRPM8 (transient receptor potential cation channel subfamily M member 8)
